# KEGG_GLIOMA

Organism: Homo sapiens
Source: MSigDB 2026.2.Hs, KEGG legacy pathways

Glioma. Glioblastoma multiforme (GBM) formation is either de novo (primary GBMs) or due to the progression of a lower grade glioma to a higher grade one through the acquisition of additional mutations (secondary GBMs). In primary GBM, disruption of the p53 pathway often occurs through loss of ARF, or less frequently through amplification of MDM2. Disruption of the RB pathway occurs through loss of INK4A. Amplification and/or mutation of the epidermal growth factor receptor (EGFR) is the most frequently detected genetic defect that is associated with primary GBM. In secondary GBM, loss of p53 and activation of the growth-factorreceptor-tyrosine-kinase signalling pathway (such as through overexpression of PDGF/PDGFR ) initiates tumour formation,whereas disruption of the retinoblastoma (RB) pathway contributes to the progression of tumour development. Loss of PTEN has been implicated in both pathways, although it is much more common in the pathogenesis of primary GBM.

Members (65):
- SHC1 (SHC adaptor protein 1)
- CAMK2A (calcium/calmodulin dependent protein kinase II alpha)
- CAMK2G (calcium/calmodulin dependent protein kinase II gamma)
- PIK3CB (phosphatidylinositol-4,5-bisphosphate 3-kinase catalytic subunit beta)
- RB1 (RB transcriptional corepressor 1)
- CALML5 (calmodulin like 5)
- KRAS (KRas proto-oncogene, GTPase)
- PIK3CG (phosphatidylinositol-4,5-bisphosphate 3-kinase catalytic subunit gamma)
- ARAF (A-Raf proto-oncogene, serine/threonine kinase)
- EGF (epidermal growth factor)
- PDGFRA (platelet derived growth factor receptor alpha)
- CDK6 (cyclin dependent kinase 6)
- CALM3 (calmodulin 3)
- PDGFA (platelet derived growth factor subunit A)
- SHC3 (SHC adaptor protein 3)
- TGFA (transforming growth factor alpha)
- PLCG2 (phospholipase C gamma 2)
- AKT1 (AKT serine/threonine kinase 1)
- MAPK1 (mitogen-activated protein kinase 1)
- CDK4 (cyclin dependent kinase 4)
- PRKCB (protein kinase C beta)
- PLCG1 (phospholipase C gamma 1)
- IGF1R (insulin like growth factor 1 receptor)
- IGF1 (insulin like growth factor 1)
- PIK3R5 (phosphoinositide-3-kinase regulatory subunit 5)
- PIK3CA (phosphatidylinositol-4,5-bisphosphate 3-kinase catalytic subunit alpha)
- AKT2 (AKT serine/threonine kinase 2)
- MAP2K2 (mitogen-activated protein kinase kinase 2)
- TP53 (tumor protein p53)
- PIK3R3 (phosphoinositide-3-kinase regulatory subunit 3)
- E2F1 (E2F transcription factor 1)
- PRKCA (protein kinase C alpha)
- CALM2 (calmodulin 2)
- E2F3 (E2F transcription factor 3)
- SHC4 (SHC adaptor protein 4)
- CDKN2A (cyclin dependent kinase inhibitor 2A)
- CDKN1A (cyclin dependent kinase inhibitor 1A)
- MTOR (mechanistic target of rapamycin kinase)
- PDGFB (platelet derived growth factor subunit B)
- CALML6 (calmodulin like 6)
- BRAF (B-Raf proto-oncogene, serine/threonine kinase)
- AKT3 (AKT serine/threonine kinase 3)
- MAPK3 (mitogen-activated protein kinase 3)
- SOS2 (SOS Ras/Rho guanine nucleotide exchange factor 2)
- CALML3 (calmodulin like 3)
- PIK3R2 (phosphoinositide-3-kinase regulatory subunit 2)
- CAMK2B (calcium/calmodulin dependent protein kinase II beta)
- HRAS (HRas proto-oncogene, GTPase)
- PDGFRB (platelet derived growth factor receptor beta)
- PIK3CD (phosphatidylinositol-4,5-bisphosphate 3-kinase catalytic subunit delta)
- PIK3R1 (phosphoinositide-3-kinase regulatory subunit 1)
- SHC2 (SHC adaptor protein 2)
- CALM1 (calmodulin 1)
- SOS1 (SOS Ras/Rac guanine nucleotide exchange factor 1)
- CAMK2D (calcium/calmodulin dependent protein kinase II delta)
- RAF1 (Raf-1 proto-oncogene, serine/threonine kinase)
- GRB2 (growth factor receptor bound protein 2)
- NRAS (NRAS proto-oncogene, GTPase)
- CCND1 (cyclin D1)
- E2F2 (E2F transcription factor 2)
- MDM2 (MDM2 proto-oncogene)
- EGFR (epidermal growth factor receptor)
- MAP2K1 (mitogen-activated protein kinase kinase 1)
- PTEN (phosphatase and tensin homolog)
- PRKCG (protein kinase C gamma)

Exact source: hsa05214
